Organism: Danio rerio
Source: FishEnrichr library Phenotype GeneRIF
Set type: genes linked to the term through PubMed papers that mention both

Genes (10):
- chrd (chordin)
- dkk1b (dickkopf WNT signaling pathway inhibitor 1b)
- epb41l5 (erythrocyte membrane protein band 4.1 like 5)
- gpc4 (glypican 4)
- hoxb1b (homeobox B1b)
- mib1 (MIB E3 ubiquitin protein ligase 1)
- pou5f3 (POU domain, class 5, transcription factor 3)
- tcf7l1a (transcription factor 7 like 1a)
- wnt5b (wingless-type MMTV integration site family, member 5b)
- znfl1 (zinc finger-like gene 1)

Set: neural plate morphogenesis
